Organism: Homo sapiens
Source: Rat Genome Database disease ontology annotations
Evidence codes: EXP inferred from experiment; IAGP association of genotype and phenotype; ISS sequence or structural similarity

Genes annotated directly (1):
- GARS1 (glycyl-tRNA synthetase 1): EXP from CTD; IAGP from ClinVar; IAGP from OMIM; 14 more

Disease: Charcot-Marie-Tooth disease type 2D
A Charcot-Marie-Tooth disease type 2 that has material basis in mutation in the GARS1 gene.
Identifier: DOID:0110164
Synonyms: autosomal dominant Charcot-Marie-Tooth disease type 2D; Charcot-Marie-Tooth disease, axonal, Type 2D; Charcot-Marie-Tooth disease, neuronal, Type 2D; Charcot-Marie-Tooth neuropathy, type 2D; CMT2D
Parent terms: is a Charcot-Marie-Tooth disease type 2; is a autosomal dominant disease
